# GATA6 (GATA binding protein 6)

Organism: Homo sapiens
Source: ChEA3 tissue library, prostate
Content: genes co-expressed with the factor in samples of this tissue

Co-expressed genes (300):
PMAIP1, GADD45A, BMP2, NFKBIA, ABI1, BTG3, MTM1, IL20, NR1D1, NFKB1, EIF1, MSX2, TLE4, THOC6, ADM, KLHL2, CDK7, CXCL16, OSER1, PITPNB, CDKN2AIP, IL15RA, DDX47, RIOK3, OVOL1,
IRAK2, HMCES, SELENOS, MASTL, FOXQ1, TNFAIP3, AKR1C1, ZNF143, CTSV, AVEN, TNFRSF6B, PPP4R1L, ID1, TNK1, RMC1, TRIM47, TNFRSF12A, PPP4R4, KRT10, EDN1, HCCS, KLF5, GRB7, NUBP1, TXNL4B,
DUSP10, TP53BP2, IL1RN, KCNK1, CDR2, SERPINB8, AMN, PANX1, GPX2, ZNF622, RAP2B, EIF4A3, CASP3, AL022067.1, TICAM1, REEP4, RBBP8, GSTP1, IER5, JPH1, FTLP14, ZBTB7C, CHIC2, CXCL1, UBE2A,
LOC440461, RRAS2, UBALD2, TTLL11, KRTAP3-1, ABTB2, MAP3K8, B4GALNT3, MED21, CLTB, CXCL8, TLCD3A, RP11-343C2.11, KRT23, ELF4, KATNA1, GCSAM, AKIRIN2, VPS26A, LYPD3, PHLDA2, CDKN2B, CCL20, SQSTM1, ZMYND15,
ARHGAP42, ZNF165, H1-10, STK26, DUSP14, AFG2B, STN1, ZBTB14, GMEB2, DUSP8, EGR4, NXT2, BATF, VDR, OXSR1, SECTM1, THAP10, TOMM34, HCAR3, PLRG1, RAB9A, PITPNM1, DERA, GPR87, BBC3,
RP2, RTTN, MSANTD3-TMEFF1, SMAD3, SFR1, CDKN2D, RB1, RP11-762I7.5, NIP7, TDRD7, CLINT1, PPTC7, NAA20, OSBPL11, TBP, RHOA, THAP2, CEBPB, SLC38A2, VGLL1, COP1, AKR1C2, JUP, BTBD10, GNA13,
YJU2, DPM1, SMCO2, AATF, TNFRSF21, PSMB10, LAYN, SERPINB3, ADM5, MYO5B, PPP2CA, ELF1, TACSTD2, TSPAN3, CD55, MMP28, GAREM1, C17orf58, VPS4B, MAP2K1, NFKBIE, B3GNT3, MYL12B, TSG101, ANO6,
SCO2, ZXDB, SACK1B, YIPF5, SOCS1, SIRAL1, KCND1, ZNF212, SLC3A2, GNAI1, YME1L1, TPBG, RIPK4, PJA1, PRPS1P2, SLX1B, PLK2, CLDN1, DUOXA1, KCTD5, UBLCP1, NXT1, CRY1, WFDC2, H3-3B,
NUDT15, TUSC1, PLAUR, CRB3, SIRT1, ASPHD2, PITX1, MYZAP, CUTC, NUP160, HAPLN3, TMEM160, ZNF222, SLC43A3, SPHK1, SQOR, CRIP2, DHX32, RCOR1, NSDHL, SERPINB2, TRIM25, RTF2, MPP3, RAB5IF,
JMJD6, MOSPD1, ABITRAM, RARG, SLC41A2, PDLIM4, LURAP1L, VSNL1, DNAJA1, PSTPIP2, GTF2A2, SLC4A11, IRX5, SLC20A2, ZBTB5, ZDHHC13, OR2I1, MBD2, TNFAIP2, CYP24A1, PRDX5, TJP2, SGPP2, WDR25, INPP1,
NEURL3, UBTD1, B9D2, OVOL2, IER3, MRPS6, NMB, TXN, CSF3, MET, ZXDA, RND3, IL36G, NGDN, LONRF3, CDYL, YTHDF1, FN3KRP, ZNF296, PSMB7, ADORA2B, NPTX2, TRMT11, CXCL3, ANXA2,
CBFB, IL23A, MED10, KDSR, CHRAC1, EMC6, GARIN4, COQ10B, DCPH1, CDC26, SMNDC1, NCOA7, MAP2K3, NAV2, MRPL39, RADX, DRC10, SDCBP2, C3orf52, C4orf46, ARL4D, RNFT1, TCFL5, TBC1D2, WFDC6
